Organism: Caenorhabditis elegans
Source: WormBase anatomy annotations

Genes expressed here (7):
- cnd-1 (Neurogenic differentiation factor 1): WBPaper00040986; WBPaper00031983
- egl-18 (Putative transcription factor egl-18): WBPaper00004833
- elt-6 (Transcription factor elt-6): WBPaper00004833
- hcp-3 (Histone H3-like centromeric protein hcp-3): uncertain, WBPaper00005281
- hlh-2 (Helix-loop-helix protein hlh-2): WBPaper00002826
- pes-1 (Forkhead box protein pes-1): WBPaper00040986; WBPaper00001926
- ten-1 (EGF-like domain-containing protein;Teneurin-1;Tox-GHH domain-containing protein): WBPaper00025239

Genes expressed here: WBPaper00040986 (29):
dpl-1, mml-1, hmg-1.2, ceh-36, mep-1, fkh-4, sdc-2, eor-1, dsl-1, swsn-7, tlp-1, ZK185.1, sea-1, sdz-28, egl-27, lsy-27, lir-2, lin-1, B0310.2, gadr-1, aptf-4, F16B12.6, isw-1, T22C8.3, lin-13,
nfyb-1, nhr-2, glp-1, attf-2

Structure: ABprpaaa
embryonic cell
Identifier: WBbt:0006167
Parent terms: is a embryonic cell
